# Diarrhea

Organism: Homo sapiens
Source: DisGeNET, all sources
Class: Sign or Symptom

Score 0.3 or more (11):
DGAT1, GUCY2C, MYO5B, SLC9A3, CD14, IL1A, IL1RN, LTF, PYY, CSF3, IFNA2

Score 0.1 to 0.3 (212):
SLC26A3, EGFR, CFH, IL6, CTLA4, FUT2, NEUROG3, LCT, PCSK1, ATP8B1, ANTXR2, DNASE1L3, KCNJ11, NBN, NPHS1, SCNN1A, SI, SKIC2, SLC12A3, SPP1, WNT2B, ABCB11, RECQL4, ARX, RFX6,
ACADM, ACAT1, ACTG2, ADA, AGA, AK2, ALAD, ALDOB, AIRE, AVP, BLM, BTD, BTK, SERPING1, C1QA, C1R, CD3D, CD19, CD40LG, CD79A, CD79B, CDKN1A, CDKN1B, CDKN2B, CDKN2C,
CFTR, AP1S1, CLCNKB, CPOX, CPT1A, CR2, CYP11B2, CYP27A1, CD55, DBH, DDC, DES, DNMT3B, ECE1, TYMP, EDN3, EDNRB, ELANE, ERBB2, FBP1, GALT, GDNF, GFI1, GLA, GNS,
GPT, HADH, CFHR1, HLA-B, HLA-DQA1, HLA-DQB1, HMBS, HMGCL, HMGCS2, HNF4A, IDS, SP110, IFNGR1, IGHM, IGLL1, IL2RB, IL2RG, IL7R, CXCL8, IRAK1, JAK3, KCNJ1, LCK, LIPA, MC2R,
MCM6, MEFV, MEN1, NR3C2, MPI, MPV17, MVK, MYD88, NAGLU, NCF4, NRTN, PRKN, ABCB4, PHKB, PIK3R1, PMM2, PODXL, POLA1, POLG, TMPRSS15, PTPRC, RAG1, RAG2, RET, SCN9A,
SCNN1B, SCNN1G, SGSH, SLC12A1, SMARCD2, SNCA, AKR1D1, SRP54, STAR, STAT1, STAT4, STX3, ABCC8, HNF1A, TCF3, TCN2, TGFB1, TNFRSF1A, TSHR, TTR, UCHL1, UCP2, ZAP70, ELP1, RIPK1,
SLC7A7, CYP7B1, TMEM94, DNAJC6, GINS1, SLC25A13, ALG3, TCIRG1, IKZF1, SEMA3C, HYOU1, SLC19A2, TXNRD2, CFHR3, TLK2, TREH, SCN11A, PARK7, KIF1B, MLYCD, ETHE1, TNFRSF13B, NNT, OPLAH, HTRA2,
BLNK, ICOS, RRM2B, FOXP3, SAR1B, PIGT, UGT1A1, VPS13C, SLC39A4, NAXD, MRAP, LRRC8A, CHPT1, FIGNL1, NOD2, DCLRE1C, NMNAT1, PINK1, ALG8, EFL1, SUGCT, DHDDS, HSD3B7, MGME1, SLC46A1,
TNFRSF13C, LRRK2, NTN5, HGSNAT, CARMIL2, NAGS, RNF168, ACSF3, SEMA3D, NHLRC2, PRSS57, FUT2BP

Score below 0.1, mostly text-mined (409):
AQP3, SST, TNF, ABCG2, STX2, ABCB1, DPYD, IL1B, IL10, MPO, GCG, SLC6A4, ACTB, CDA, ABCC2, GLB1, GUSB, PTGS2, STX1A, VIP, SETD1A, FGF19, SLC17A5, USE1, AQP4,
CDK4, CRP, FAAH, FGFR4, HP, IL4, KDR, MT-CO2, PITX1, SLC10A2, THBS1, TPH1, TYMS, UMPS, CES2, SPINT2, ACAD8, UGT1A7, OCLN, MTCO2P12, ADCY6, AFA, AQP8, APOE, ATP12A,
ATP4A, BRAF, CASR, CES1, CHGA, COMT, CPE, CLDN4, CLDN7, CRH, CYP3A4, SLC26A2, EMP1, FUT1, GLP1R, GUCA2A, GUCA2B, HTR3A, IFNG, INSRR, LYZ, MBL2, MME, MT1E, NAP1L1,
NHS, NOS2, OPRK1, PCNA, PDCD1, PTPRF, S100A12, SAT1, SCT, SLC5A1, SPARC, SPI1, STAT3, TAC1, ADAM17, TBCA, TLR4, TPT1, TRH, UGT1A, UGT2B7, VEGFA, TRPV1, XRCC1, ST8SIA2,
PER2, CLDN2, CLDN1, NHERF1, NAPSA, ACOT8, SLCO1B1, NCKAP1, SLC9A8, CELA3B, SUMF2, CD274, TRMO, UGT1A8, UGT1A6, UGT1A9, MARCHF1, ANKS1B, PRM3, AZI2, NBEAL1, EHMT1, NAA25, KLB, TDH,
TAB3, ZGLP1, ABL1, ABO, ADAM10, ADRA1A, ADRA2B, AKT1, ALB, AMELX, ANGPT1, AQP1, AQP2, AQP5, AQP7, AQP9, AVPR2, BCHE, BDNF, BGLAP, CEACAM1, BRS3, C5, C5AR1, CA5A,
CALCA, CAV1, CAV2, MS4A1, CD69, CDK9, CDKN2A, CDX2, CEACAM5, LYST, CCR3, COPA, CORT, CPB1, CPB2, CYLD, CYP1A2, CYP2A6, CYP2C19, CYP2C9, CYP2D6, CYP7A1, DBP, DDT, DEFB4A,
DHFR, DSP, EDNRA, EPO, ERBB3, ETFA, F2RL1, F11, F12, FAP, FLT1, FOS, GAST, CBLIF, GLUD1, GNAS, GNB3, GPR39, GPR42, GSN, GSTT1, HIF1A, HTR4, IGF1, IL2,
IL9, IL11, IL17A, INS, KCNH1, KIT, KRAS, KRT8, KTN1, RPSA, LEP, LEPR, LGALS3, LRP5, EPCAM, MMP9, MOS, MPZ, MSD, MSH3, MTHFR, MTM1, MUC1, MUC4, NCAM1,
NPR3, NRAS, NTS, OCA2, ODC1, TNFRSF11B, OPRM1, OXA1L, SERPINE1, SERPINB2, CNTN3, SERPINA5, POLA1, SLC26A4, SERPINA1, PIK3CA, PIK3CB, PIK3CD, PIK3CG, SRGN, PRKAA1, PRKAA2, PRKAB1, PRKCD, MAPK1,
PRNP, PSMD7, RAN, RNF2, RRAS, SAA1, SAA2, SARS1, CXCL11, SHBG, SLC2A1, SLC12A4, SLC22A1, SSTR4, ST2, SULT2A1, SYP, MAP3K7, TAPBP, TFF3, TGM2, THAS, TJP1, TLR3, TLR5,
TM7SF2, CLDN5, TOP1, TOP2A, TP53, TPI1, NR2C2, UCP1, SLC35A2, UGDH, VCL, WNT1, ZIC3, ST8SIA4, CDK2AP1, FZD4, ST11, TP63, PEA15, TNFSF12, CDK5R1, NR1I2, SELENBP1, PGLYRP1, KALRN,
RGN, ARHGEF1, LPAR2, IL33R, ARHGEF2, AIM2, FHL5, SPTLC2, H6PD, KLK4, IKBKE, SH2D3C, MAMLD1, TSPAN2, MPHOSPH6, RABEPK, LANCL1, RAPGEF3, UBAC1, FBXW10, CXCR6, PTGES3, DHS, C1QL1, EBNA1BP2,
TMED10, KLK11, DSTN, ADRM1, NUP42, SETD1B, LPAR3, TMEM245, PART1, INTS1, FBXO3, NOX1, SDCBP2, IL22, CRYL1, JPT1, TLR8, TNFRSF12A, DTL, GDE1, CCHCR1, EPB41L4B, UGT1A10, UGT1A4, MARCHF5,
TEX10, SARS2, ANO1, RNPC3, NDC1, KCNQ5, ACKR3, CD248, WDR18, KLHL1, HAMP, LGR6, TNMD, UBE2Z, CDT1, ADGRV1, NT5C1A, MLIP, IL33, NLRP12, MRGPRX3, MRGPRX4, TPH2, SLC51B, NMS,
GPR151, ARHGAP42, OR2AG1, CDAN1, VPS13B, OXER1, PTCRA, GPRC6A, MRGPRX1, MILR1, BTBD8, HTR3E, TMED10P1, ARMH1, CPP, FBXW10B, MIR21, TNFSF12-TNFSF13, VN1R17P, GPR166P, MIR510, NPS, WASH6P, SYCE1L, AD12,
MFT2, WASHC1, DEFB4B, AK6, ERICD, RN7SL263P, H3P17, H3P28, H3P10

UMLS: C0011991
